Organism: Homo sapiens
Source: Harmonizome dataset COMPARTMENTS Curated Protein Localization Evidence Scores
Set type: cellular component
Association: protein-cellular component associations by integrating evidence from manual literature curation
Measurement: association by literature curation

Genes (16):
- ING3 (inhibitor of growth family member 3)
- EPC1 (enhancer of polycomb 1)
- KAT5 (lysine acetyltransferase 5)
- MEAF6 (MYST/Esa1 associated factor 6)
- DMAP1 (DNA methyltransferase 1 associated protein 1)
- EP400 (E1A binding protein p400)
- RUVBL2 (RuvB like AAA ATPase 2)
- RUVBL1 (RuvB like AAA ATPase 1)
- YEATS4 (YEATS domain containing 4)
- ACTB (actin beta)
- TRRAP (transformation/transcription domain associated protein)
- BRD8 (bromodomain containing 8)
- MORF4 (mortality factor 4 (pseudogene))
- ACTL6A (actin like 6A)
- EPC2 (enhancer of polycomb 2)
- MRGBP (MRG domain binding protein)

Gene list: h4 histone acetyltransferase complex
A protein complex which is capable of H4 histone acetyltransferase activity. (Gene Ontology, GO_1902562)
